regulation of acyl-CoA biosynthetic process
Mus musculus, Gene Ontology annotations

Any process that modulates the frequency, rate or extent of the chemical reactions and pathways resulting in the formation of acyl-CoA.

Identifier: GO:0050812
Synonyms: regulation of acyl-CoA anabolism; regulation of acyl-CoA biosynthesis; regulation of acyl-CoA formation; regulation of acyl-CoA synthesis
Parent terms: is a regulation of biosynthetic process; is a regulation of fatty acid metabolic process; is a regulation of nucleobase-containing compound metabolic process; is a regulation of sulfur metabolic process; is a regulation of phosphorus metabolic process
Regulates: regulates acyl-CoA biosynthetic process
Child terms with annotated genes: regulation of pyruvate decarboxylation to acetyl-CoA (10); positive regulation of acetyl-CoA biosynthesis (2); negative regulation of acetyl-CoA biosynthesis (2)
Aspect: biological process
Evidence codes: IDA direct assay; IMP mutant phenotype

Genes annotated directly (1):
- Snca (synuclein, alpha): acts upstream of or within, IMP (regulates acyl-CoA biosynthetic process) PMID:16636270; IDA (regulates acyl-CoA biosynthetic process) PMID:16734431

Further genes annotated to more specific terms (10):
Pdk3, Pdk1, Pdpr, Sirt4, Pdp1, Pdk2, Bckdk, Tpk1, Pdk4, Pgk1
